Structure: V5L.pp
Species: Caenorhabditis elegans
Database: WormBase anatomy annotations
Description: post-embryonic cell of pedigree V5L.pp
Identifier: WBbt:0007452
Parent terms: is a post-embryonic cell

Genes expressed here (1):
- ztf-6 (Zinc finger protein ztf-6): WBPaper00053268
